tick-borne encephalitis
Mus musculus, Alliance of Genome Resources disease annotations

A viral infectious disease that results in inflammation located in brain, has material basis in Tick-borne encephalitis virus (Orthoflavivirus encephalitidis), which is transmitted by Ixodes ticks. The infection has symptom drowsiness, has symptom confusion, has symptom sensory disturbances, and has symptom paralysis.

Identifier: DOID:0050175
Synonyms: Central European encephalitis; European Tick Borne Encephalitis; Far Eastern Russian Encephalitis; Far Eastern TBE; Louping Ill Encephalitis; Russian Spring Summer Encephalitis
Parent terms: is a Tick-Borne Diseases; is a Flavivirus Infections; is a Arbovirus Encephalitis
Evidence codes: IEA electronic annotation

Associated genes (2):
- Cd40lg (CD40 ligand): marker via orthology, IEA based on CD40LG (Hsa)
- Cd40 (CD40 antigen): marker via orthology, IEA based on CD40 (Hsa)
